Transcription factor: ZNF221 (zinc finger protein 221)
Species: Homo sapiens
Database: ChEA3 tissue library, heart
Content: genes co-expressed with the factor in samples of this tissue

Co-expressed genes (300):
ZNF235, NEMP2, ZNF2, RPGRIP1, CTD-2192J16.17, HELQ, ZNF879, PPP4R1L, EFHB, ANKRD44, ZFP1, ZNF570, DNAAF11, RP11-176H8.1, ZNF45, MPL, B3GALNT2, RP5-874C20.8, ZNF846, CHM, TCEANC, DNAJC24, LRRC34, LTN1, CYP7B1,
HPGDS, ZNF461, ZIM2, RNASEH2B, MYNN, STRN3, DCLRE1C, TTC21A, INTS8, ZNF250, PAPOLG, TOR1AIP1, COP1, CTD-2583A14.10, LY86, UBR2, ZFP14, RBBP5, SLC10A7, PRRG2, FRRS1, BTBD8, FCRL1, CCDC62, GDPD1,
THSD7B, CCDC158, PRIMPOL, THUMPD2, PACRGL, ZNF234, CEP44, MIER1, TDRD3, CFAP161, TSLIG2, ZFAND4, TRAPPC8, ANKAR, UCP1, SLC25A32, TSNAXIP1, ASIC4, OXNAD1, SLC15A1, HEATR5B, PAK3, DMC1, CTD-2027I19.2, TUBGCP5,
CATSPERT, USP45, TRAPPC13, ZNF285, ZNF782, INMT-MINDY4, GNL3L, NEK5, TBC1D5, NEK11, WDR49, ZFP91-CNTF, ADGRB3, ENOX1, FDXACB1, RAD51C, AC084219.2, ZFP82, MUSK, ZFP69, FAM114A2, EHF, ZNF233, RELCH, RUNDC3B,
GTPBP10, MAP4K3, PMF1-BGLAP, AGMO, CRTAM, AC008074.1, CEP19, ELL3, ZNF696, TSEN2P1, MRPS22, PUS10, MYRFL, ZNF143, GLMN, GPR34, PTPN7, FAM76B, NOX3, AQP7P3, RP1-101G11.2, INTS9, IGLV8-61, TTC39C, AC002985.3,
SCAPER, PFN4, IL36R, ARHGAP15, NUDT6, AFMID, TAF2, TTC12, ZNF135, ZNF420, CHURC1-FNTB, SKAP1, LYG1, RBAK-RBAKDN, RP11-1012A1.4, KIF19, CHURC1, NHEJ1, IGHV5-51, CEACAM21, DOP1A, HLTF, CAPN14, RFTN2, TDRD1,
UBR5, ZSCAN20, LHX9, WASHC3, ZNF354C, NSMCE2, RUFY2, ZNF426, EAF2, PPP1R36, ZNF510, SLC12A2, FAM13C, MIOS, CNTN2, COG2, NFKB1, THYN1, DENND6A, CEP290, C10orf95, MTM1, CDC27, CEP83, ZNF34,
BIVM-ERCC5, CATSPER3, TBC1D31, ARPC4-TTLL3, NEK10, IKZF2, ZNF573, VWA3A, ZNF333, DENND4C, DPEP2, SOS1, UPF2, TANK, MYRIP, ZNF229, ELP3, ING4, TTC13, NPM2, PAN3, ZNF343, CCDC47, HFM1, KIF25,
IFT54, RNF25, WHAMM, ZMYND15, ZNF791, CDKN3, ASB14, KRABD1, LEMD3, SGK2, RP11-767L7.1, HCST, P2RX4, TXNRD3, CSDE1, TSKS, FAM149A, CEP112, CES1P1, ZRANB3, TMEM131L, KLHDC1, ZNF568, PTCD3, MCF2,
DZANK1, ZNF197, ZNF222, ZNF224, UTP15, RBM34, ZNF418, DNAJC17, PLS1, MLH1, CMSS1, POLE2, HERC1, RP11-793H13.10, SPICE1, VCPIP1, PEX3, GON4L, IGSF6, WDR47, BBS9, IFT74, GDAP1, CNTRL, MSH3,
ZNF557, ZNF622, EXOC2, DCAF6, SLC24A1, TTC16, VAV1, CSNK1G3, ALKBH8, ZFYVE26, ZNF540, TOP6BL, MED23, CD247, STAG1, NPY5R, LRP5L, EXOC3L4, TRAPPC2, SLC16A4, C8G, ZNF182, HCFC2, ZNF654, WSCD2,
FAM81B, CRYZ, PRPF4, SCGB2B2, KLHL27, SHLD1, ZNF670, ATRX, MCM9, ETFDH, GDA, ZHX1-C8orf76, PCDH19, CALCR, DTX2P1, RNGTT, COX7A1, LRRC27, MYO9A, U2AF1L4, FOXP2, HACE1, TREM2, PPWD1, RNFT1
